GO term: orexin receptor activity
Species: Mus musculus
Database: Gene Ontology annotations
Description: Combining with orexin to initiate a change in cell activity.
Identifier: GO:0016499
Parent terms: is a G protein-coupled peptide receptor activity
Aspect: molecular function
Evidence codes: IBA biological aspect of ancestor; IDA direct assay; IEA electronic annotation; ISO sequence orthology; ISS sequence or structural similarity

Genes annotated directly (2):
- Hcrtr1 (hypocretin (orexin) receptor 1): enables, IEA; ISS; ISO
- Hcrtr2 (hypocretin (orexin) receptor 2): enables, IDA PMID:15256537; IEA; IBA; ISO
